Organism: Homo sapiens
Source: DISEASES (Jensen lab), experiments channel; confidence from 1 to 5

Genes annotated directly: confidence 1, TIGA (21):
ACTRT3, ANKLE2, CACHD1, CHFR, CNEP1R1, GOLGA3, HEATR3, HTR3A, JAK1, LRRC31, LRRC34, LRRIQ4, MYNN, NNMT, PGAM5, PXMP2, RAVER2, SAMD7, SCAPER, TENT4B, ZBTB16

Genes annotated directly: confidence 2, TIGA (46):
- ISL2 (ISL LIM homeobox 2)
- STMN3 (stathmin 3)
- GSDMC (gasdermin C)
- ATP1B2 (ATPase Na+/K+ transporting subunit beta 2)
- POLR2A (RNA polymerase II subunit A)
- DMRTA1 (DMRT like family A1)
- TMEM266 (transmembrane protein 266)
- CD68 (CD68 molecule)
- SHBG (sex hormone binding globulin)
- EIF4A1 (eukaryotic translation initiation factor 4A1)
- TP53 (tumor protein p53)
- SLC6A18 (solute carrier family 6 member 18)
- SLC6A19 (solute carrier family 6 member 19)
- FXR2 (FMR1 autosomal homolog 2)
- FGF11 (fibroblast growth factor 11)
- WRAP53 (WD repeat containing antisense to TP53)
- TERT (telomerase reverse transcriptase)
- GMEB2 (glucocorticoid modulatory element binding protein 2)
- SLC35G6 (solute carrier family 35 member G6)
- SPEM2 (SPEM family member 2)
- RTEL1 (regulator of telomere elongation helicase 1)
- ETFA (electron transfer flavoprotein subunit alpha)
- ZGPAT (zinc finger CCCH-type and G-patch domain containing)
- SAT2 (spermidine/spermine N1-acetyltransferase family member 2)
- CLPTM1L (CLPTM1 like)
- CDKN2B (cyclin dependent kinase inhibitor 2B)
- ARFRP1 (ARF related protein 1)
- MPDU1 (mannose-P-dolichol utilization defect 1)
- SPEM1 (spermatid maturation 1)
- DNAH2 (dynein axonemal heavy chain 2)
- TNFSF12 (TNF superfamily member 12)
- ZBTB4 (zinc finger and BTB domain containing 4)
- SENP3 (SUMO specific peptidase 3)
- TNFRSF6B (TNF receptor superfamily member 6b)
- SOX15 (SRY-box transcription factor 15)
- NLGN2 (neuroligin 2)
- SPEM3 (SPEM family member 3)
- MTAP (methylthioadenosine phosphorylase)
- ZBTB46 (zinc finger and BTB domain containing 46)
- EFNB3 (ephrin B3)
- TMEM102 (transmembrane protein 102)
- CHRNB1 (cholinergic receptor nicotinic beta 1 subunit)
- TNFSF13 (TNF superfamily member 13)
- SLC2A4RG (SLC2A4 regulator)
- LIME1 (Lck interacting transmembrane adaptor 1)
- CDKN2A (cyclin dependent kinase inhibitor 2A)

Further genes annotated to more specific terms (101):
LMF1 CDK8 WASF3 PRL PDCD1 STK33 EGFR RHBDF1 PHLDB1 MAML2 POLR2F CDC42SE1 VTI1A BNIPL IDH1 C1orf56 HELZ2 SETDB1 MTMR2 ANXA9 FANCA C12orf71 TREH SEC61G NPAS3
NEU4 PICK1 ATG4B HSD17B12 GPR78 TMEM25 TCP11L2 LMO1 SLC16A8 ING5 HMX1 C2orf80 MMP27 KMT2A CTXND2 FAM20C MPG CERS2 STN1 SPIRE2 AKT3 IFT46 FAM181B HBZ MMP20
PRUNE1 TCF25 LRIG1 D2HGDH MINDY1 MC1R CRYGD RSRC1 MMP7 PCDH15 TRMT44 MLLT11 SOX8 PIK3C2B LIN28B SLK RIC3 NEBL TTC36 HBA2 ABCA12 BMAL2 SLC25A26 AKAP6 CRYGA
CPZ BAIAP2L2 CRYGC DTYMK STK38L MDM4 GAL3ST2 SOX10 POLR3K PLA2G6 NPRL3 SNRNP25 BARD1 SH3PXD2A CRYGB LRIG2 RFX4 HBM MAGI3 PIKFYVE POLR3B ARCN1 LRRN2 HACE1 TUBB3
GABPB2

Term: central nervous system cancer
A nervous system cancer that is located in the central nervous system.
Identifier: DOID:3620
Synonyms: CNS neoplasm; malignant neoplasm of central nervous system; malignant tumor of CNS
Parent terms: is a nervous system cancer; is a Central Nervous System Neoplasms
Child terms with annotated genes: brain cancer (144)
